gonial bone hyperplasia
Mus musculus, Mouse Genome Informatics, Mammalian Phenotype annotations of single-gene genotypes

increase in the number of normal cells in normal arrangement in the gonial bone, typically resulting in increased size

Identifier: MP:0030213
Synonyms: hyperplastic gonial bone
Parent terms: is a enlarged gonial bone

Genes whose perturbation gives this phenotype (1):
- Hmx1 (H6 homeobox 1): Hmx1<dmbo>/Hmx1<dmbo> PMID:19379485
